acute myocardial infarction
Rattus norvegicus, Rat Genome Database disease ontology annotations

Identifier: DOID:9408
Parent terms: is a myocardial infarction
Evidence codes: IEP expression pattern; IMP mutant phenotype; ISO sequence orthology

Genes annotated directly (52):
- Mir126a (microRNA 126a): disease progression, ISO PMID:32595526; ISO PMID:36523365
- Kif6 (kinesin family member 6): ISO PMID:20044086
- Tbx1 (T-box transcription factor 1): treatment, IEP PMID:27422448
- Il10 (interleukin 10): ameliorates, IEP PMID:32068187
- Ndufb5 (NADH:ubiquinone oxidoreductase subunit B5): ameliorates, IEP PMID:35257523
- Zeb1 (zinc finger E-box binding homeobox 1): ameliorates, IEP PMID:32068187
- Sqstm1 (sequestosome 1): treatment, IEP PMID:30144448
- Ppbp (pro-platelet basic protein): treatment, IEP PMID:29407168
- Ikbkg (inhibitor of nuclear factor kappa B kinase regulatory subunit gamma): ameliorates, IEP PMID:32068187
- Cacng4 (calcium voltage-gated channel auxiliary subunit gamma 4): ISO PMID:27746059
- H19 (H19 imprinted maternally expressed transcript): ameliorates, IMP PMID:31755219
- Rora (RAR-related orphan receptor A): ISO PMID:33174051; ISO PMID:34101510
- Serping1 (serpin family G member 1): IEP PMID:26476955; ISO PMID:26476955
- Mir146a (microRNA 146a): ISO PMID:31866771
- Ccn1 (cellular communication network factor 1): ameliorates, ISO PMID:30371213
- Mir17 (microRNA 17): treatment, IMP PMID:29536180
- Il1b (interleukin 1 beta): ameliorates, IEP PMID:32068187
- Tnf (tumor necrosis factor): ameliorates, IEP PMID:32068187
- Il4 (interleukin 4): ameliorates, IEP PMID:32068187
- Gp6 (glycoprotein 6): ameliorates, ISO PMID:20227257 | sexual dimorphism, ISO PMID:20227257
- Gpx3 (glutathione peroxidase 3): ISO PMID:28374671
- Idh2 (isocitrate dehydrogenase (NADP(+)) 2): ISO from ClinVar PMID:19228619
- Il1rl1 (interleukin 1 receptor-like 1): IEP PMID:24837094
- Dsc2 (desmocollin 2): ameliorates, IEP PMID:32068187
- Mir21 (microRNA 21): ISO PMID:31866771; ISO PMID:32595526
- Sdhb (succinate dehydrogenase complex iron sulfur subunit B): ameliorates, IEP PMID:35257523
- Il33 (interleukin 33): IEP PMID:24837094
- Ifng (interferon gamma): ameliorates, IEP PMID:32068187
- C3 (complement C3): ISO PMID:26476955
- Pten (phosphatase and tensin homolog): IEP PMID:26973267; ISO PMID:32595526 | ameliorates, ISO PMID:29990866
- Pf4 (platelet factor 4): treatment, IEP PMID:29407168
- Gsk3b (glycogen synthase kinase 3 beta): ameliorates, IEP PMID:32068187 | treatment, IEP PMID:26591365
- Casp3 (caspase 3): treatment, IEP PMID:26550220
- Il17a (interleukin 17A): ameliorates, IEP PMID:32068187
- Rit2 (Ras-like without CAAX 2): ameliorates, IEP PMID:32068187
- Plcg1 (phospholipase C, gamma 1): ameliorates, IEP PMID:32068187
- Mir223 (microRNA 223): treatment, IMP PMID:29689569
- Map1lc3a (microtubule-associated protein 1 light chain 3 alpha): treatment, IEP PMID:30144448
- Dram1 (DNA-damage regulated autophagy modulator 1): IEP PMID:30144448 | ameliorates, ISO PMID:30144448
- Fto (FTO, alpha-ketoglutarate dependent dioxygenase): ISO PMID:35693610
- Mir155 (microRNA 155): ISO PMID:31866771
- mt-Co2 (cytochrome c oxidase II, mitochondrial): ameliorates, IEP PMID:32068187
- Mir320a (microRNA 320a): ISO PMID:29990866
- Itgam (integrin subunit alpha M): treatment, ISO PMID:21238619
- Fos (Fos proto-oncogene, AP-1 transcription factor subunit): treatment, IEP PMID:23054911
- Casp7 (caspase 7): treatment, IEP PMID:26550220
- Ifngr2 (interferon gamma receptor 2): susceptibility, ISO PMID:29434065
- Bax (BCL2 associated X, apoptosis regulator): ameliorates, IEP PMID:32068187
- Il6 (interleukin 6): ameliorates, IEP PMID:32068187
- Gata5 (GATA binding protein 5): susceptibility, ISO PMID:33684162
- Arhgap17 (Rho GTPase activating protein 17): ameliorates, IEP PMID:32068187
- Rhoa (ras homolog family member A): ameliorates, IEP PMID:32068187
